# ZNF530 (zinc finger protein 530)

Organism: Homo sapiens
Source: ChEA3 tissue library, hematopoietic
Content: genes co-expressed with the factor in samples of this tissue

Co-expressed genes (300):
RP11-270B14.1, MESTP2, PABPC1P4, HSBP1P2, VTI1A, PDE4C, RP11-269G24.7, Z69890.1, DCDC1, TRABD2A, MOGAT3, RP11-382D8.5, RPL35P3, TSPAN10, MOBP, SCIN, SLC29A4, NPFFR1, PCDHB1, AC008746.5, TCF23, CCDC27, KIR3DX1, RBFOX3, SH2D3A,
DACT3, TTC21A, ZNF442, DNAAF1, IYD, PLA2G4C, KCNG4, SSTR2, ZNF843, ANKS4B, YWHAQP5, FBLIM1, CA5A, HAMP, GGT6, TRPV3, NPHP1, C5AR2, SETP10, ZBTB8B, CHST6, RIMS2, ATP6V0D2, TSLIG3C, HAP1,
ZNF382, CLCN2, CFAP74, DRAXIN, TFAP4, GJC1, MAPK13, PLPP2, ZBTB8A, XKR4, SLC25A16, SLC28A2, GHR, GTF2IRD1, SCN3B, ITIH5, TACC2, PROSER3, TYRO3, SLC36A2, RP11-209M4.1, CYP1A2, ADAMTS4, WNT8B, DENND2A,
BMPR1A, PRR27, SULT2A1, E2F5, PCDHB11, ADGRG2, PSPN, PIGR, RP11-471L13.3, TMC7, USHBP1, HECTD1, GLB1L3, SLC7A14, GRK7, RP11-484L7.1, MAPT, RP11-640N20.1, RP11-347C12.3, ETFBKMT, RP11-231P20.2, MTFMT, STMND1, LGI1, DENND2C,
PKD1L2, RFTN2, TINCR, PCDHA10, P2RX5-TAX1BP3, PCDHA4, TLCD2, DNAH7, MAS1, LRRD1, GTF2IP7, FGFR2, FBXO27, RBM22P2, LLNLF-187D8.1, SLC51A, CCDC38, FUT2, PYGM, SYNPO2L, LECT2, MYH7B, ZNF716, CFAP221, APBB2,
ZNF114, SLC14A2, ZNF793, TERB1, Z97634.3, RP11-58E21.1, PTRH1, KCTD19, MAST1, CCDC24, ITGA1, SLC35E3, DNAL1, ZNF774, RAET1E, MRPS17P1, ADAM29, ARPIN, WNT9B, HINFP, SVOP, MDS2, LYPD5, UGGT2, TMEM130,
KCTD18, ANKRD30B, DHFR2, CA14, AC009967.3, RGS9, NOS1, EYS, RP1-34L19.1, STRA6, CHDH, SLC7A9, RPLP0P2, DSG3, MYO15A, ADGRF1, KCNJ5, LINC03042, FBXO24, RP5-961K14.2, FITM2, HUNK, TRIM16L, SLC1A6, CA6,
ZNF713, CCDC198, ESYT3, AC073065.3, SOX13, SLCO1A2, CYP4F8, RP11-286N22.8, ZNF554, FBXO48, KCNK3, ZNF483, CNTNAP3B, WTIP, CTC-543D15.1, SLC19A4P, SLC30A3, SPIRE2, POPDC1, GTF2IRD2, GREB1, EFCAB5, OPRD1, CACNA1A, RGS17,
ADCY2, LRRC74B, SLC12A8, RP1-296G17.3, KIF19, PRELP, CPT1C, BCAS4, IRF4, PRR19, FAM74A4, ZNF526, ACBD7, C3orf70, LCTL, DMC1, ZNF383, RNF207, CNDP1, SPATA6L, RERG, CEACAM19, KCNE4, DOCK8-AS1, KLHL35,
ZNF454, KCNA7, FBXW10, AC092933.4, INGX, UGT8, PLA2G4D, CHST5, CTRC, SPATA17, ONECUT3, MARVELD3, AOC4P, ZIM3, PGBD5, C2orf92, CCBE1, RHPN2, DAPK2, VSTM4, GEMIN6, AC016712.1, LIPG, PRKN, AL354828.2,
CCR4, RSPH10B, FFAR4, RP11-15G8.1, FAM3A, DNAH2, CYP3A5, MAGEA10, LHFPL5, CATSPERG, E2F3P2, CYP2B7P, RP3-449O17.1, MANSC1, ZNF786, ARHGEF4, ZNF492, CEP126, MAGI2, RSPH10B2, SLC13A5, GALR1, ZNF385C, CIBAR1P2, GALNT16,
AP4S1, KLF8, TIPE1, SAMD5, SLC60A2, RP11-111M22.2, COLEC12, CAMK2B, TIGD2, CREG2, SCRG1, SERAC1, DUOX1, BCAS3, L1TD1, ZNF519, ZNF286B, RAB36, VIPR2, RP11-44F14.1, EML1, TNIP3, UEVLD, MACC1, PDCD6IPP2
